Curated Gene Ontology annotations of one organism
Evidence codes: IPI physical interaction

protein binding (molecular function, GO:0005515)
- nbzAd (Oxygenase-beta NBDO): enables, IPI with UniProtKB:Q8RTL4 PMID:15854650; enables, IPI with UniProtKB:Q8RTL4 PMID:22841294; enables, IPI with UniProtKB:Q8RTL4 PMID:23850452
- nbzAc (Rieske domain-containing protein): enables, IPI with UniProtKB:Q8RTL3 PMID:15854650; enables, IPI with UniProtKB:Q8RTL3 PMID:22841294; enables, IPI with UniProtKB:Q8RTL3 PMID:23850452

Organism: Comamonas sp. JS765
